DNA double-strand break processing
Canis lupus familiaris, Gene Ontology annotations

The 5' to 3' exonucleolytic resection of the DNA at the site of the break to form a 3' single-strand DNA overhang.

Identifier: GO:0000729
Parent terms: is a DNA metabolic process; part of double-strand break repair
Child terms with annotated genes: meiotic DNA double-strand break processing (2); DNA double-strand break processing involved in repair via single-strand annealing (6)
Aspect: biological process
Evidence codes: IBA biological aspect of ancestor; IEA electronic annotation

Genes annotated directly (1):
- SMARCAD1 (SWI/SNF-related, matrix-associated actin-dependent regulator of chromatin, subfamily a, containing DEAD/H box 1): involved in, IBA; IEA

Genes annotated directly: involved in, IEA (7):
- DNA2 (DNA replication helicase/nuclease 2)
- ATM (ATM serine/threonine kinase)
- EXD2 (exonuclease 3'-5' domain containing 2)
- LOC119868036 (ubiquitin-conjugating enzyme E2 variant 2)
- RAD50 (RAD50 double strand break repair protein)
- MRE11 (MRE11 homolog, double strand break repair nuclease)
- BLM (BLM RecQ like helicase)

Further genes annotated to more specific terms (8):
- RAD52 (RAD52 homolog, DNA repair protein)
- RNF138 (ring finger protein 138)
- C14orf39
- SLX4 (SLX4 structure-specific endonuclease subunit)
- RBBP8 (RB binding protein 8, endonuclease)
- POLQ (DNA polymerase theta)
- SPO11 (SPO11 initiator of meiotic double strand breaks)
- HELQ (helicase, POLQ like)
